Organism: Homo sapiens
Source: Enrichr library Rummagene transcription factors
Set type: gene sets mined from supplementary tables of open-access papers
Resource: https://rummagene.com/

Genes (9):
GRIN2A, CACNG7, CALML5, ADRA1A, ARAF, SRGAP2, PLCB2, PIP5K1C, ATP1B2

Gene set: PMC3102637-1471-2105-12-99-S2.XLSX-11 Sigpathways In AA P 0 001-Unnamed 48 TEAD1
Study: PMC3102637
